Organism: Mus musculus
Source: CellMarker 2.0
Tissue: Bone marrow
Condition: normal

Marker genes (1):
- Ctsk (cathepsin K): experiment (PMID 34957577)

Cell type: Periosteal cell, Bone marrow
Papers: Single-cell transcriptomics of LepR-positive skeletal cells reveals heterogeneous stress-dependent stem and progenitor pools. The EMBO journal 2021 (PMID 34957577)
